heart formation
Macaca mulatta, Gene Ontology annotations

The developmental process pertaining to the initial formation of the heart from unspecified parts. This process begins with the specific processes that contribute to the appearance of the heart field and the arrival of cardiac neural crest to the heart region. The process ends when the structural rudiment is recognizable.

Identifier: GO:0060914
Parent terms: is a animal organ formation; part of heart morphogenesis
Child terms with annotated genes: heart field specification (7); cell migration involved in heart formation (2)
Aspect: biological process
Evidence codes: IEA electronic annotation

Genes annotated directly (3):
- RBM20 (RNA binding motif protein 20): involved in, IEA
- LEMD2 (LEM domain nuclear envelope protein 2): involved in, IEA
- EMP2 (epithelial membrane protein 2): involved in, IEA

Further genes annotated to more specific terms (8):
- BMP4 (bone morphogenetic protein 4)
- FOLR1 (folate receptor alpha)
- FOXH1 (forkhead box H1)
- ISL1 (ISL LIM homeobox 1)
- LRP2 (LDL receptor related protein 2)
- MESP1 (mesoderm posterior bHLH transcription factor 1)
- WNT11 (Wnt family member 11)
- WNT5A (Wnt family member 5A)
